GO term: magnesium ion transport
Species: Drosophila melanogaster
Database: Gene Ontology annotations
Description: The directed movement of magnesium (Mg) ions into, out of or within a cell, or between cells, by means of some agent such as a transporter or pore.
Identifier: GO:0015693
Parent terms: is a metal ion transport
Child terms with annotated genes: magnesium ion transmembrane transport (5)
Aspect: biological process
Evidence codes: IBA biological aspect of ancestor; IEA electronic annotation

Genes annotated directly (2):
- Ostgamma (Oligosaccharide transferase gamma subunit): involved in, IEA
- spict (spichthyin): involved in, IEA; IBA

Further genes annotated to more specific terms (3):
- l(2)k05819 (lethal (2) k05819)
- MME1 (Mitochondrial Magnesium Exporter 1)
- uex (unextended)
